Disease: Hypometric saccades
Species: Homo sapiens
Database: DisGeNET, all sources
UMLS: C0423082
Class: Finding

Score 0.1 to 0.3 (13):
GRM1, MAPT, MME, MRE11, NPHP1, PLA2G6, CACNA1G, KMT2B, MAPK8IP3, AGTPBP1, APTX, MYORG, NKX6-2
